periodontal ligament
Mus musculus, Alliance of Genome Resources curated wild-type expression

Identifier: EMAPA:35679
Parent terms: is a skeletal ligament
Aspect: anatomical structure

Genes expressed here (24):
- Col14a1 (collagen, type XIV, alpha 1): (TS27, immunohistochemistry) PMID:28824450; (TS28, immunohistochemistry) PMID:28824450
- Dmp1 (dentin matrix protein 1): (TS28, knock-in reporter) PMID:37036533
- Ano6 (anoctamin 6): (TS28, RNA in situ) PMID:19059364
- Vcan (versican): (TS28, immunohistochemistry) PMID:31034318
- Ptn (pleiotrophin): (TS28, immunohistochemistry) PMID:22382872
- Hspg2 (perlecan (heparan sulfate proteoglycan 2)): (TS28, immunohistochemistry) PMID:15928325; (TS28, RNA in situ) PMID:15928325
- Tmsb10 (thymosin beta 10): (TS28, RNA in situ) PMID:24623079
- Map1lc3a (microtubule-associated protein 1 light chain 3 alpha): (TS28, immunohistochemistry) PMID:23052835
- Fmod (fibromodulin): (TS27, immunohistochemistry) PMID:28824450; (TS28, immunohistochemistry) PMID:28824450
- Zfp354c (zinc finger protein 354C): (TS28, immunohistochemistry) PMID:12070276
- Postn (periostin, osteoblast specific factor): (TS28, RT-PCR) PMID:15042709; (TS28, immunohistochemistry) PMID:15386274; 2 more
- Fam20c (FAM20C, golgi associated secretory pathway kinase): (TS28, RNA in situ) PMID:20644212; (TS28, immunohistochemistry) PMID:20644212
- Piezo1 (piezo-type mechanosensitive ion channel component 1): (TS28, immunohistochemistry) PMID:38619396
- Col1a2 (collagen, type I, alpha 2): (TS28, RNA in situ) PMID:1879336
- Klf10 (Kruppel-like transcription factor 10): (TS28, immunohistochemistry) PMID:26310138
- Col3a1 (collagen, type III, alpha 1): (TS28, RNA in situ) PMID:1879336
- Dipk2a (divergent protein kinase domain 2A): (TS28, RNA in situ) PMID:19587158
- Hspa5 (heat shock protein family A (Hsp70) member 5): (TS28, immunohistochemistry) PMID:22527697
- Col12a1 (collagen, type XII, alpha 1): (TS28, immunohistochemistry) PMID:28824450; (TS27, immunohistochemistry) PMID:28824450
- Lin28a (lin-28 homolog A): (TS28, immunohistochemistry) PMID:28683410
- Bgn (biglycan): (TS27, immunohistochemistry) PMID:28824450; (TS28, immunohistochemistry) PMID:28824450
- Fhl2 (four and a half LIM domains 2): (TS28, immunohistochemistry) PMID:22461197
- Dcn (decorin): (TS27, immunohistochemistry) PMID:28824450; (TS28, immunohistochemistry) PMID:28824450
- Col1a1 (collagen, type I, alpha 1): (TS28, RNA in situ) PMID:1879336
